Organism: Homo sapiens
Source: Enrichr library PFOCR Pathways 2023
Set type: genes read from a pathway figure of a published paper
Resource: https://pfocr.wikipathways.org/

Genes (19):
- BAD (BCL2 associated agonist of cell death)
- BAX (BCL2 associated X, apoptosis regulator)
- BDNF (brain derived neurotrophic factor)
- BRAF (B-Raf proto-oncogene, serine/threonine kinase)
- CDC42 (cell division cycle 42)
- CRK (CRK proto-oncogene, adaptor protein)
- ELK1 (ETS transcription factor ELK1)
- FRS2 (fibroblast growth factor receptor substrate 2)
- FYN (FYN proto-oncogene, Src family tyrosine kinase)
- GAB1 (GRB2 associated binding protein 1)
- GRB2 (growth factor receptor bound protein 2)
- ILK (integrin linked kinase)
- IRS1 (insulin receptor substrate 1)
- JUN (Jun proto-oncogene, AP-1 transcription factor subunit)
- NGF (nerve growth factor)
- PDK1 (pyruvate dehydrogenase kinase 1)
- PTEN (phosphatase and tensin homolog)
- SRC (SRC proto-oncogene, non-receptor tyrosine kinase)
- VASP (vasodilator stimulated phosphoprotein)

Gene set: PMC6349186 F5
Study: PMC6349186
